MTMR14
Homo sapiens, miEAA, NPInter mature

microRNAs (56):
- hsa-miR-1236-3p
- hsa-miR-1243
- hsa-miR-1255a
- hsa-miR-1255b-5p
- hsa-miR-128-3p
- hsa-miR-1294
- hsa-miR-135a-3p
- hsa-miR-141-3p
- hsa-miR-143-3p
- hsa-miR-146a-3p
- hsa-miR-146b-3p
- hsa-miR-15a-3p
- hsa-miR-15b-3p
- hsa-miR-16-1-3p
- hsa-miR-181a-3p
- hsa-miR-181b-5p
- hsa-miR-181c-3p
- hsa-miR-181d-5p
- hsa-miR-193a-3p
- hsa-miR-193b-3p
- hsa-miR-194-3p
- hsa-miR-195-3p
- hsa-miR-196a-3p
- hsa-miR-196b-3p
- hsa-miR-200a-3p
- hsa-miR-2278
- hsa-miR-27a-3p
- hsa-miR-27b-3p
- hsa-miR-298
- hsa-miR-3116
- hsa-miR-3125
- hsa-miR-3127-5p
- hsa-miR-3128
- hsa-miR-3129-5p
- hsa-miR-3185
- hsa-miR-3189-3p
- hsa-miR-326
- hsa-miR-330-3p
- hsa-miR-362-3p
- hsa-miR-424-3p
- hsa-miR-4262
- hsa-miR-4279
- hsa-miR-497-3p
- hsa-miR-498-5p
- hsa-miR-502-3p
- hsa-miR-513a-3p
- hsa-miR-513c-5p
- hsa-miR-514b-3p
- hsa-miR-518d-3p
- hsa-miR-518f-3p
- hsa-miR-520a-3p
- hsa-miR-520c-3p
- hsa-miR-526a-5p
- hsa-miR-646
- hsa-miR-877-3p
- hsa-miR-98-5p
